Cakut
Homo sapiens, Enrichr library DisGeNET

Set type: genes associated with a disease
Resource: https://www.disgenet.org

Genes (70):
- ITGA3 (integrin subunit alpha 3)
- DLG3 (discs large MAGUK scaffold protein 3)
- MUC1 (mucin 1, cell surface associated)
- BICC1 (BicC family RNA binding protein 1)
- GDNF (glial cell derived neurotrophic factor)
- SRGAP1 (SLIT-ROBO Rho GTPase activating protein 1)
- AGTR1 (angiotensin II receptor type 1)
- ACTA2 (actin alpha 2, smooth muscle)
- GLI3 (GLI family zinc finger 3)
- CHRM3 (cholinergic receptor muscarinic 3)
- PAX2 (paired box 2)
- EYA1 (EYA transcriptional coactivator and phosphatase 1)
- DSTYK (dual serine/threonine and tyrosine protein kinase)
- HNF1B (HNF1 homeobox B)
- AGTR2 (angiotensin II receptor type 2)
- VPS33B (VPS33B late endosome and lysosome associated)
- MYH11 (myosin heavy chain 11)
- HAAO (3-hydroxyanthranilate 3,4-dioxygenase)
- ITGA8 (integrin subunit alpha 8)
- LIFR (LIF receptor subunit alpha)
- RPGRIP1L (RPGRIP1 like)
- PBX1 (PBX homeobox 1)
- TBC1D1 (TBC1 domain family member 1)
- BSND (barttin CLCNK type accessory subunit beta)
- MYL4 (myosin light chain 4)
- GATA3 (GATA binding protein 3)
- FOXC1 (forkhead box C1)
- SHH (sonic hedgehog signaling molecule)
- ACTG2 (actin gamma 2, smooth muscle)
- EMC1 (ER membrane protein complex subunit 1)
- NPHP3 (nephrocystin 3)
- UPK3A (uroplakin 3A)
- KIT (KIT proto-oncogene, receptor tyrosine kinase)
- FOXC2 (forkhead box C2)
- ROBO2 (roundabout guidance receptor 2)
- VUR (Vesicoureteral reflux)
- UMOD (uromodulin)
- REN (renin)
- LRIG2 (leucine rich repeats and immunoglobulin like domains 2)
- FREM2 (FRAS1 related extracellular matrix 2)
- TRAP1 (TNF receptor associated protein 1)
- TNXB (tenascin XB)
- GREM1 (gremlin 1, DAN family BMP antagonist)
- CHD1L (chromodomain helicase DNA binding protein 1 like)
- RRM2B (ribonucleotide reductase regulatory TP53 inducible subunit M2B)
- GRIP1 (glutamate receptor interacting protein 1)
- SALL1 (spalt like transcription factor 1)
- KYNU (kynureninase)
- SIX1 (SIX homeobox 1)
- ACE (angiotensin I converting enzyme)
- CHD7 (chromodomain helicase DNA binding protein 7)
- SIX5 (SIX homeobox 5)
- NEK8 (NIMA related kinase 8)
- SOX17 (SRY-box transcription factor 17)
- COX10 (cytochrome c oxidase assembly factor heme A:farnesyltransferase COX10)
- SPRY1 (sprouty RTK signaling antagonist 1)
- VIPAS39 (VPS33B interacting protein, apical-basolateral polarity regulator, spe-39 homolog)
- HCN3 (hyperpolarization activated cyclic nucleotide gated potassium channel 3)
- FRAS1 (Fraser extracellular matrix complex subunit 1)
- TSHZ3 (teashirt zinc finger homeobox 3)
- UPK2 (uroplakin 2)
- OCRL (OCRL inositol polyphosphate-5-phosphatase)
- FREM1 (FRAS1 related extracellular matrix 1)
- SMARCA4 (SWI/SNF related BAF chromatin remodeling complex subunit ATPase 4)
- TBX18 (T-box transcription factor 18)
- BMP4 (bone morphogenetic protein 4)
- HPSE2 (heparanase 2 (inactive))
- DACT1 (dishevelled binding antagonist of beta catenin 1)
- ANOS1 (anosmin 1)
- SLIT2 (slit guidance ligand 2)
